Organism: Saccharomyces cerevisiae S288C
Source: Alliance of Genome Resources disease annotations
Evidence codes: IEA electronic annotation; ISS sequence or structural similarity

Associated genes (2):
- MYO4 (myosin 4): implicated via orthology, IEA based on MYO5A (Hsa), Myo5a (Mmu), hum-2 (Cel) | implicated, ISS based on MYO5A (Hsa) PMID:25860149
- MYO2 (myosin 2): implicated via orthology, IEA based on MYO5A (Hsa), Myo5a (Mmu), hum-2 (Cel)

Disease: Griscelli syndrome type 1
A Griscelli syndrome characterized by silvery gray sheen of the hair, hypopigmentation of the skin and neurological impairment without immunodeficiency that has material basis in mutations in the MYO5A gene on chromosome 15q21.2.
Identifier: DOID:0060832
Synonyms: Griscelli-Prunieras syndrome type 1; Griscelli-Pruniéras syndrome type 1; Griscelli syndrome, cutaneous and neurological type; Griscelli syndrome, cutaneous and neurologic type; Griscelli syndrome with neurological impairment; Griscelli syndrome with neurologic impairment
Parent terms: is a Griscelli syndrome
